SETANAXIB
Homo sapiens, DGIdb

Targets (4):
- NOX5 (NADPH oxidase 5): inhibitor; GuideToPharmacology
- CYBB (cytochrome b-245 beta chain): inhibitor; GuideToPharmacology
- NOX1 (NADPH oxidase 1): inhibitor; ChEMBL, GuideToPharmacology
- NOX4 (NADPH oxidase 4): inhibitor; ChEMBL, GuideToPharmacology, TTD
